# PMC4755889 F1

Organism: Homo sapiens
Source: Enrichr library PFOCR Pathways 2023
Set type: genes read from a pathway figure of a published paper
Resource: https://pfocr.wikipathways.org/

Genes (21):
- ABL1 (ABL proto-oncogene 1, non-receptor tyrosine kinase)
- AMOT (angiomotin)
- APC (APC regulator of Wnt signaling pathway)
- AREG (amphiregulin)
- BIRC5 (baculoviral IAP repeat containing 5)
- CCN2 (cellular communication network factor 2)
- EGFR (epidermal growth factor receptor)
- LATS1 (large tumor suppressor kinase 1)
- LATS2 (large tumor suppressor kinase 2)
- MCM6 (minichromosome maintenance complex component 6)
- MST1 (macrophage stimulating 1)
- NF2 (NF2, moesin-ezrin-radixin like (MERLIN) tumor suppressor)
- PAX3 (paired box 3)
- PDK1 (pyruvate dehydrogenase kinase 1)
- RUNX2 (RUNX family transcription factor 2)
- SAV1 (salvador family WW domain containing protein 1)
- SHH (sonic hedgehog signaling molecule)
- SMAD2 (SMAD family member 2)
- SMAD3 (SMAD family member 3)
- TAFAZZIN (tafazzin, phospholipid-lysophospholipid transacylase)
- TBX5 (T-box transcription factor 5)

Study: PMC4755889
